Organism: Rattus norvegicus
Source: miEAA, Cellular miRNAome Highly expressed mature

microRNAs (12):
rno-let-7c-5p rno-let-7f-5p rno-let-7i-5p rno-miR-100-5p rno-miR-10a-5p rno-miR-10b-5p rno-miR-126a-3p rno-miR-126a-5p rno-miR-21-5p rno-miR-22-3p rno-miR-30a-5p rno-miR-92a-3p

microRNA set: Highly expressed in Endothelial cell umbilical vein
